Organism: Homo sapiens
Source: Harmonizome dataset GeneSigDB Published Gene Signatures
Set type: PubMedID
Association: gene-PubMedID associations by PubMedID of publication reporting gene signature
Measurement: association by data aggregation

Genes (236):
FNDC3A, LTBP2, ST3GAL6, JAK1, TRAK2, ZSCAN32, RPS21, PECAM1, TTC3, MVK, IP6K1, ARHGEF3, R3HDM4, NACC2, GMPR, GFPT1, RHOT1, IL6, RPS9, NRBF2, HOPX, NDEL1, NBEAL1, SLC46A3, CD84,
PRP4K, ZC3H10, LAMA4, KLK3, HAUS3, ZFP36, SEC61G, PTMA, RESF1, TRAF5, PDXK, ZNF83, RPL35A, CMC2, TM7SF2, ZPR1, RPS6, SHC2, NDUFA3, VWF, RABGAP1L, ASPN, SPDEF, DBI, ICE1,
BCKDK, HNRNPH3, RPL36, GREB1, TBC1D31, CDH11, RPL27A, KRT18, TBC1D22A, PTK2, MRPL20, TOPBP1, IPO5, GABARAPL3, ADGRF5, PAF1, TOMM7, SGSH, JUNB, HINT1, ZNF593, SENP6, HDDC2, TRMT61B, CCN3,
KLK2, USPL1, PARM1, MAT2A, TMEM268, RPL19, ANKRD49, LRCH3, UBE3A, COL5A2, XPO1, RETREG3, COPS6, MRPL57, JUND, THBS1, ANGEL1, ZCCHC8, DBP, SNORA69, CCR9, GADD45G, LHFPL6, DNMBP, CYREN,
RPLP1, PARD6A, SPCS3, POLR2F, COL15A1, GADD45B, ENTREP1, DESI2, PARP2, GTF3C3, TACSTD2, ATP5MJ, SSB, GEMIN4, CIAPIN1, AKR7A2, NDUFA13, FBXO11, PDLIM5, TLCD3A, PLCG2, RPS18, SNORD68, CXCR6, SLIRP,
HGD, NANS, MCL1, LUC7L3, STK3, IRGQ, MIF, SDC2, RPLP2, EIF4E2, FRAT2, SF3B1, NEMF, SPECC1L, WASHC4, SNORD34, SLC15A2, ZNF7, LRP3, ECM2, RPS14, EMC8, RECQL, SNORA64, TUFT1,
TASOR, TEK, SOD2, SNORD35A, BTG2, LMO2, GNE, MFF, SNORA3A, ATP6V0B, NMT2, FAM53C, TMEM161A, RPS24, PHB2, TTC38, PLAG1, B4GALT3, RPL34, TMEM14B, TUG1, FN1, LAMB1, DST, SDHC,
PRPF19, ID2, CANT1, REPS2, PSMD6, ADORA2A, KLHDC4, SEM1, VCAN, RPL13A, TRAPPC13, HERPUD1, EIF3B, NOL8, CXADR, AGGF1, SNORD83B, ATP5MG, DZIP1, A2M, BAIAP2, TMEM258, FAAP100, GCFC2, STAT5B,
ABCG2, SLC37A4, SPARC, PPARD, HNRNPA0, MTERF3, CPT2, RNF167, ELP1, RPS16, KPNB1, SSBP1, RPS10, RPS4X, RPL13, PRKAR2B, COX7C, TMED9, RPS20, CENPU, ZCCHC2, BIN3, COX8A, SRSF11, YRDC,
SRSF7, RPS29, LPAR2, RAB27A, AP2A2, BLZF1, FBXO3, DMTF1, ICAM3, MBIP, MTO1

Set: 16203770-TableS1
Study: PMID:16203770
Link: http://genesigdb.org/genesigdb/signaturedetail.jsp?signatureId=16203770-TableS1
